# U4/U6 snRNP

Organism: Rattus norvegicus
Source: Gene Ontology annotations
Aspect: cellular component
Evidence codes: IEA electronic annotation; ISO sequence orthology

A ribonucleoprotein complex that contains the extensively base paired small nuclear RNAs U4 and U6, a heptameric ring of Sm proteins associated with U4, the Lsm2-8 heptameric ring complex associated with U6, as well as several proteins that are unique to the U4 snRNP or U6 snRNPs, some of which remain associated with the U4/U6 snRNA both while the U4 snRNP is free or assembled into a series of spliceosomal complexes.

Genes annotated directly (3):
- Sart3 (spliceosome associated factor 3, U4/U6 recycling protein): colocalizes with, IEA | part of, ISO
- Ppih (peptidylprolyl isomerase H): part of, IEA; ISO
- Prpf4 (pre-mRNA splicing tri-snRNP complex factor PRPF4): part of, IEA; ISO

Identifier: GO:0071001
Parent terms: is a spliceosomal snRNP complex
